microRNA set: L-threonine transmembrane transporter activity (GO:0015195)
Species: Mus musculus
Database: miEAA, GO Annotations indirect mature

microRNAs (4):
mmu-miR-136-5p, mmu-miR-15a-5p, mmu-miR-17-5p, mmu-miR-297a-5p
